Gene list: Eosinophilic pustular folliculitis
Species: Homo sapiens
Database: Enrichr library Rare Diseases AutoRIF Gene Lists
Set type: genes associated with a disease
Resource: https://amp.pharm.mssm.edu/geneshot/

Genes (34):
- C3 (complement C3)
- CCL11 (C-C motif chemokine ligand 11)
- CCL17 (C-C motif chemokine ligand 17)
- CCL22 (C-C motif chemokine ligand 22)
- CCL26 (C-C motif chemokine ligand 26)
- CCL27 (C-C motif chemokine ligand 27)
- CCR3 (C-C motif chemokine receptor 3)
- CCS (copper chaperone for superoxide dismutase)
- CD14 (CD14 molecule)
- CD163 (CD163 molecule)
- CD1A (CD1a molecule)
- CD4 (CD4 molecule)
- CD68 (CD68 molecule)
- CD7 (CD7 molecule)
- CFP (complement factor properdin)
- DPT (dermatopontin)
- ENPP3 (ectonucleotide pyrophosphatase/phosphodiesterase 3)
- F9 (coagulation factor IX)
- ICAM1 (intercellular adhesion molecule 1)
- IL13 (interleukin 13)
- ITCH (itchy E3 ubiquitin protein ligase)
- LAT (linker for activation of T cells)
- MAL (mal, T cell differentiation protein (MAL blood group))
- NOS1 (nitric oxide synthase 1)
- PALM (paralemmin)
- PGD (phosphogluconate dehydrogenase)
- PIP (prolactin induced protein)
- RHO (rhodopsin)
- SCT (secretin)
- SRI (sorcin)
- STAT3 (signal transducer and activator of transcription 3)
- TNF (tumor necrosis factor)
- TNFSF12 (TNF superfamily member 12)
- TSLP (thymic stromal lymphopoietin)
